Organism: Drosophila melanogaster
Source: Alliance of Genome Resources disease annotations
Evidence codes: IEA electronic annotation

Associated genes (1):
- Rbcn-3A (Rabconnectin-3A): implicated via orthology, IEA based on DMXL2 (Hsa)

Disease: developmental and epileptic encephalopathy 81
A developmental and epileptic encephalopathy characterized by onset in the first days or months of life of severe refractory seizures, little developmental progress, cerebral atrophy, impaired myelination, thin corpus callosum, and progressive leukoencephalopathy that has material basis in homozygous or compound heterozygous mutation in the DMXL2 gene on chromosome 15q21.2.
Identifier: DOID:0112217
Synonyms: DEE81; early infantile epileptic encephalopathy 81; EIEE81
Parent terms: is a early infantile epileptic encephalopathy; is a autosomal recessive disease; is a developmental and epileptic encephalopathy
